# mitochondrion distribution

Organism: Homo sapiens
Source: Harmonizome dataset GO Biological Process Annotations 2023
Set type: biological process
Association: gene-biological process associations from curated gene annotations
Measurement: association by literature curation

Any process that establishes the spatial arrangement of mitochondria between and within cells. (Gene Ontology, GO_0048311)

Genes (12):
- TRAK2 (trafficking kinesin protein 2)
- ARMC1 (armadillo repeat containing 1)
- MEF2A (myocyte enhancer factor 2A)
- MAPT (microtubule associated protein tau)
- CLUH (CLUH binding protein of NUMT mRNA)
- TRAK1 (trafficking kinesin protein 1)
- LRRK2 (leucine rich repeat kinase 2)
- DNM1L (dynamin 1L)
- APEX1 (apurinic/apyrimidinic endodeoxyribonuclease 1)
- ATCAY (ATCAY kinesin light chain interacting caytaxin)
- MTM1 (myotubularin 1)
- MSTO1 (misato mitochondrial distribution and morphology regulator 1)

Link: http://amigo.geneontology.org/amigo/term/GO_0048311
